microRNA set: GO0051701 interaction with host
Species: Homo sapiens
Database: miEAA, miRWalk GO mature

microRNAs (37):
hsa-let-7c-3p, hsa-miR-128-3p, hsa-miR-30c-5p, hsa-miR-320a-3p, hsa-miR-192-5p, hsa-miR-181a-5p, hsa-miR-1-3p, hsa-miR-335-5p, hsa-miR-125a-3p, hsa-miR-124-3p, hsa-miR-361-5p, hsa-miR-877-3p, hsa-miR-423-3p, hsa-miR-19b-3p, hsa-miR-155-5p, hsa-miR-15b-5p, hsa-miR-26a-5p, hsa-miR-503-5p, hsa-miR-421, hsa-miR-30a-5p, hsa-miR-16-5p, hsa-miR-132-3p, hsa-miR-423-5p, hsa-miR-9-5p, hsa-miR-18a-3p,
hsa-miR-98-5p, hsa-miR-215-5p, hsa-miR-26b-5p, hsa-let-7a-5p, hsa-miR-374b-5p, hsa-miR-221-3p, hsa-miR-196a-5p, hsa-miR-130b-3p, hsa-miR-769-3p, hsa-let-7b-5p, hsa-miR-3200-3p, hsa-miR-218-5p
